Organism: Gallus gallus
Source: Gene Ontology annotations
Aspect: biological process
Evidence codes: IEA electronic annotation; ISS sequence or structural similarity

Genes annotated directly (3):
- DTNBP1 (dystrobrevin binding protein 1): involved in, ISS
- GPR158 (G protein-coupled receptor 158): involved in, IEA
- STX1A (syntaxin 1A): involved in, IEA

GO term: positive regulation of neurotransmitter secretion
Any process that activates or increases the frequency, rate or extent of the regulated release of a neurotransmitter.
Identifier: GO:0001956
Synonyms: up regulation of neurotransmitter secretion; up-regulation of neurotransmitter secretion; upregulation of neurotransmitter secretion
Parent terms: is a regulation of neurotransmitter secretion; is a positive regulation of synaptic transmission; is a positive regulation of neurotransmitter transport; is a positive regulation of secretion by cell
Regulates: positively regulates neurotransmitter secretion
